Disease: rhizomelic chondrodysplasia punctata
Species: Rattus norvegicus
Database: Rat Genome Database disease ontology annotations
Description: A chondrodysplasia punctata that is characterized by disproportionately short stature primarily affecting the proximal parts of the extremities, a typical facial appearance including a broad nasal bridge, epicanthus, high-arched palate, dysplastic external ears, and micrognathia, congenital contractures, characteristic ocular involvement, dwarfism, and severe mental retardation with spasticity.
Identifier: DOID:2580
Synonyms: chondrodysplasia punctata, rhizomelic form; rhizomelic chondrodysplasia punctatas
Parent terms: is a autosomal recessive disease; is a chondrodysplasia punctata; is a peroxisomal disease
Child terms with annotated genes: rhizomelic chondrodysplasia punctate type 4 (1); rhizomelic chondrodysplasia punctata type 1 (1); rhizomelic chondrodysplasia punctata type 2 (1); rhizomelic chondrodysplasia punctata type 3 (1); rhizomelic chondrodysplasia punctata type 5 (1)
Evidence codes: ISO sequence orthology

Genes annotated directly (4):
- Agps (alkylglycerone phosphate synthase): ISO from ClinVar PMID:17576681; ISO PMID:9553082
- Gnpat (glyceronephosphate O-acyltransferase): ISO from ClinVar
- Pex5 (peroxisomal biogenesis factor 5): ISO from ClinVar PMID:26220973
- Pex7 (peroxisomal biogenesis factor 7): ISO from ClinVar PMID:10083738; ISO from CTD PMID:9090381

Further genes annotated to more specific terms (1):
Far1
